Organism: Homo sapiens
Source: Enrichr library Enrichr Users Contributed Lists 2020
Set type: gene lists contributed by users
Resource: https://maayanlab.cloud/Enrichr

Genes (87):
ABCA3, ACACA, ACLY, AHSG, AK1, AP3M2, ARL2, ASL, ATP6V1A, AVL9, BUB3, CAPNS1, CAPRIN1, CCDC47, CDV3, CHGA, CSPG5, CTPS1, CUL1, DDX31, DTD2, EXOC3, FUBP1, GID8, GOT1,
GRM2, HDDC2, HMGB1, HNRNPC, HNRNPCL1, HNRNPCL2, HNRNPCL4, HNRNPF, HSD17B10, HSPB1, IPO9, KPNA6, LAMTOR5, LMNB1, LRP1, LRPAP1, LRRC8A, MDH1, METAP2, MIMS1, MPTX1, MYH11, NADK2, NDRG3, NDUFA8,
NOMO1, NOMO2, NOMO3, NUCB2, NUDT16, PARK7, PEA15, PICALM, PIP4K2C, PLAA, PPP1R2, PPP1R2B, PPP1R2P1, PSMA6, PTPN11, PTS, PURG, PYGB, RFK, RGS12, RPS7, SAE1, SAR1B, SFXN5, SLC4A4,
ST13, ST13P4, ST13P5, TBCE, TOMM20, TOMM5, TOMM7, TRIM3, UBE2N, UBE2NL, UGGT1, WDSUB1

Gene set: Ko-Mtr proteomic dérégualtion
